microRNA: mmu-miR-12187-5p
Species: Mus musculus
Database: DIANA-TarBase v9

Targets supported by HITS-CLIP (6):
- 1700066M21Rik (RIKEN cDNA 1700066M21 gene)
- Cbll1 (Cbl proto-oncogene like 1)
- Gigyf1 (GRB10 interacting GYF protein 1)
- Gm49378
- Nbeal1 (neurobeachin like 1)
- Tm9sf1 (transmembrane 9 superfamily member 1)
